ZNF311 (zinc finger protein 311)
Homo sapiens, ChEA3 tissue library, urinary

Content: genes co-expressed with the factor in samples of this tissue

Co-expressed genes (300):
LINGO2, IGF2BP3, AJUBA, ZNF625-ZNF20, FANCF, NFE2L3, GPR156, XRN2, EIF2AK4, GPR176, MSANTD3-TMEFF1, MSL3B, PMEL, NRM, GPR19, IGFBPL1, TAFA3, RRAS2, PLPPR5, ZSCAN9, ZC4H2, CDCA7L, CBX1, LRRN1, C14orf39,
RP11-478C6.5, PDYN, MMD, NAP1L3, MFGE8, LRRC42, IGSF1, PSMD5, MEIOB, IFT52, RP11-350D17.3, GPX8, MCU, HCN4, C14orf119, BUD13, ACTL6A, SINHCAF, TNNT1, PIGU, SET, BOD1, RMI1, KIF3C, BNIP3P9,
CENPVL1, RP11-141O19.1, NLGN4X, DNMT3B, TVP23C-CDRT4, C8orf48, CTD-2561J22.3, CFAP95, PHC1, GYG2, RNASEH1P1, ZSCAN16, ZNF732, JRKL, GTF2E1, RP11-359E7.3, CNMD, KAT14, UNC5D, RP11-142C4.4, TRIM71, PRKCI, SEPHS1, ATP6V1G2, FADS1,
GANAB, ELOVL6, PIMREG, DCAF12L1, TM9SF4, FAM131B, HSP90AB1, FOXA3, LHFPL1, PLP1, L1TD1, TEX13B, TIGD7, OR52N2, PTTG1, GLS2, CYP2S1, MICB, C4orf46, LIN28A, SLC39A10, CTPS2, RAD21, SALL2, PFN2,
TSTD2, ANOS1, ELOVL5, HSDL1, FEZF1, TXNDC12, TERF1, RMI2, RAD23B, GNA12, PSIP1, CDC16, DTD1, VCL, FGFBP3, RP11-240B13.2, USP44, MGME1, ADAMTS12, CCNB2, APEX1, CNKSR2, SEPTIN10, ZBTB9, UBLCP1,
CNOT8, GUCA1A, SEMA3A, FZD7, SCG5, MATN3, OPTC, SOX2, HNRNPA1, ZBED8L, NANOGP8, HES3, CASP3, TCEA1, NUDCD1, MACIR, INPP5F, CCDC63, CD24, RNMT, RPL39L, FXR1, RSPO4, POLR3G, NLN,
TMSB15A, CYP2A13, GRPR, UBTD2, CACNG7, DPPA5, VRTN, ITGA3, OR52A1, CHRNA9, DEK, LAPTM4B, ABITRAM, ENO2, CTD-2207O23.12, CFAP58, ACAT2, HAUS1, CRIPTO, RP11-277E18.2, ZNF730, RP5-1155K23.4, C1orf94, SLC7A3, NUP54,
RP11-640N20.6, CDK7, RP11-420K14.3, SNX6, PMS2P1, IGF2BP2, C18orf54, SYCE2, UGP2, CUZD1, C13orf42, CYP2R1, ZSCAN26, ENOPH1, LRRC20, TRIM32, SKA3, POU5F1, EDIL3, EFNA4, RIT2, THYN1, DEPDC1B, MAGEE1, PDIA3,
GULP1, RLN2, AKAP14, BRME1, MED20, CASK, TUBB, TAF7, SBK2, CHAMP1, GARIN1B, HENMT1, PLAA, SMARCE1, MEGF10, VANGL2, CH17-140K24.5, CALR, MEIS3P2, HMGA2, PAPSS1, GET1P1, STMN1, RP11-547M24.1, TSLIG3B,
VASH2, KCNS1, PCDHA11, SLC16A1, PROKR2, NCBP2, CCNJL, ATF1, DPPA4, ADRB2, GNL3LP1, OXSR1, NKAIN1, MLH1, BFAR, CRIPTOP7, ZFAND6, UBE2V1, GABRA5, UCMA, DAZL, PTGES3L-AARSD1, NUDT21, APOBEC3B, ECEL1P2,
HNRNPH3, TMEM14C, RP11-835E18.4, YWHAG, WDHD1, ARMCX2, COPB1, NHLRC1, KNSTRN, UNC13A, LOXL2, SYNDIG1L, ZIK1, EXTL2, WDFY1, AP1S2, NAP1L1, CBX3, MYL7, CRMP1, CALU, TTI1, PUDP, RP11-486M3.3, SLC39A7,
ACTN1, LRAT, ZSCAN10, C5orf47, DCTD, HLA-DPA3, CAAP1, CRABP1, CKS1B, SDAD1, CLDN12, RP11-463D19.2, HMGCR, CPNE9, UBE2Z, SNN, PRRC1, DPYSL3, CTD-2537I9.19, PIP4K2B, PCDHB2, CMAS, ANO10, C19orf84, COPG2
